hyperekplexia 3
Drosophila melanogaster, Alliance of Genome Resources disease annotations

A hyperekplexia that has material basis in homozygous or compound heterozygous mutation in the SLC6A5 gene on chromosome 11p15.

Identifier: DOID:0060698
Synonyms: HKPX3; SLC6A5-related condition
Parent terms: is a autosomal dominant disease; is a autosomal recessive disease; is a hyperekplexia
Evidence codes: IEA electronic annotation

Associated genes (1):
- GlyT (Glycine transporter): implicated via orthology, IEA based on SLC6A5 (Hsa), Slc6a5 (Mmu)
